Disease: spinal neurofibromatosis
Species: Drosophila melanogaster
Database: Alliance of Genome Resources disease annotations
Description: A neurofibromatosis 1 characterized by bilateral neurofibromas of all spinal roots.
Identifier: DOID:0070482
Synonyms: familial spinal neurofibromatosis; FNSF; FSNF; SNF; SPINAL NEUROFIBROMAS
Parent terms: is a neurofibromatosis 1
Evidence codes: IEA electronic annotation

Associated genes (1):
- Nf1 (Neurofibromin 1): implicated via orthology, IEA based on NF1 (Hsa)
